# Peroxisomal Disorders

Organism: Homo sapiens
Source: PanelApp Australia gene panels (green: diagnostic grade; amber: borderline; red: low evidence)

This panel was developed and is maintained by VCGS.

Genes on the panel (32):
- SCP2 (sterol carrier protein 2): amber, (biallelic; Leukoencephalopathy with dystonia and motor neuropathy, MIM#613724) PMID:16685654 PMID:26497993
- FAR1 (fatty acyl-CoA reductase 1): green, (both monoallelic and biallelic; Peroxisomal fatty acyl-CoA reductase 1 disorder (MIM#616154); Cataracts, spastic paraparesis, and speech delay, MIM#619338) PMID:25439727 PMID:33239752
- PEX16 (peroxisomal biogenesis factor 16): green, (unknown)
- PEX7 (peroxisomal biogenesis factor 7): green, (biallelic; Peroxisome biogenesis disorder 9B, MIM# 614879; Rhizomelic chondrodysplasia punctata, type 1, MIM# 215100) PMID:11781871 PMID:12522768
- ARSL (arylsulfatase L): green, (x-linked; Chondrodysplasia punctata, X-linked recessive (MIM#302950)) PMID:23470839
- TRIM37 (tripartite motif containing 37): green, (biallelic; Mulibrey nanism, MIM# 253250) PMID:10888877 PMID:12754710
- ACOX2 (acyl-CoA oxidase 2): green, (biallelic; Bile acid synthesis defect, congenital, 6, 617308) PMID:27647924 PMID:27884763
- PEX5 (peroxisomal biogenesis factor 5): green, (biallelic; Peroxisome biogenesis disorder 2A (Zellweger), MIM# 214110; Peroxisome biogenesis disorder 2B, MIM# 202370) PMID:7719337 PMID:26220973
- GNPAT (glyceronephosphate O-acyltransferase): green, (unknown)
- AGPS (alkylglycerone phosphate synthase): green, (unknown)
- PEX13 (peroxisomal biogenesis factor 13): green, (unknown)
- ACOX1 (acyl-CoA oxidase 1): green, (biallelic; Peroxisomal acyl-CoA oxidase deficiency, MIM# 264470)
- CAT (catalase): green, (unknown)
- ACBD5 (acyl-CoA binding domain containing 5): green, (biallelic; Retinal dystrophy with leukodystrophy (MIM#618863)) PMID:27799409 PMID:23105016
- PEX10 (peroxisomal biogenesis factor 10): green, (unknown)
- ABCD1 (ATP binding cassette subfamily D member 1): green, (x-linked; adrenoleukodystrophy (MONDO:0018544)) PMID:15811009 PMID:8651290
- EBP (EBP cholestenol delta-isomerase): amber, (x-linked; Chondrodysplasia punctata, X-linked dominant (MIM#302960)) PMID:12509714
- PEX12 (peroxisomal biogenesis factor 12): green, (unknown)
- HSD17B4 (hydroxysteroid 17-beta dehydrogenase 4): green, (biallelic; D-bifunctional protein deficiency, AR (MIM#261515); Perrault syndrome 1, AR (MIM#233400)) PMID:27790638
- AMACR (alpha-methylacyl-CoA racemase): green, (unknown)
- PEX3 (peroxisomal biogenesis factor 3): green, (unknown)
- PEX26 (peroxisomal biogenesis factor 26): green, (unknown)
- PEX6 (peroxisomal biogenesis factor 6): green, (biallelic; Peroxisome biogenesis disorder 4A (Zellweger), MIM# 614862)
- ABCD3 (ATP binding cassette subfamily D member 3): red, (biallelic; Bile acid synthesis defect, congenital, 5 (MIM#616278)) PMID:25168382
- DNM1L (dynamin 1L): green, (both monoallelic and biallelic; Encephalopathy, lethal, due to defective mitochondrial peroxisomal fission 1, MONDO:0013726)
- PEX2 (peroxisomal biogenesis factor 2): green, (unknown)
- PEX11B (peroxisomal biogenesis factor 11 beta): green, (biallelic; Peroxisome biogenesis disorder 14B - MIM#614920) PMID:20301621 PMID:22581968
- PEX19 (peroxisomal biogenesis factor 19): green, (biallelic; Peroxisome biogenesis disorder 12A (Zellweger) - MIM#614886) PMID:10051604 PMID:20683989
- PHYH (phytanoyl-CoA 2-hydroxylase): green, (biallelic; Refsum disease, MIM# 266500) PMID:9326939 PMID:9326940
- PEX1 (peroxisomal biogenesis factor 1): green, (unknown)
- AGXT (alanine--glyoxylate aminotransferase): green, (unknown)
- PEX14 (peroxisomal biogenesis factor 14): green, (both monoallelic and biallelic; peroxisome biogenesis disorder due to PEX14 defect MONDO:0100268) PMID:37493040

Parent terms: is a Metabolic disorders
